Organism: Schizosaccharomyces pombe
Source: Gene Ontology annotations
Aspect: cellular component
Evidence codes: IBA biological aspect of ancestor

Genes annotated directly (2):
- aur1: part of, IBA
- kei1: part of, IBA

GO term: inositol phosphoceramide synthase complex
A protein complex that possesses inositol phosphoceramide synthase activity and contains a catalytic subunit and a regulatory subunit (Aur1p and Kei1p, respectively, in Saccharomyces).
Identifier: GO:0070916
Synonyms: IPC synthase complex
Parent terms: is a transferase complex; part of Golgi apparatus
